Pituitary hormone deficiency combined 1
Homo sapiens, Enrichr library Rare Diseases AutoRIF Gene Lists

Set type: genes associated with a disease
Resource: https://amp.pharm.mssm.edu/geneshot/

Genes (200):
AGA, AGRP, AGT, AIDA, AKT1, AMH, ANG, AQP1, AQP2, AQP3, ARC, AVP, BAD, BCR, BMP2, BMP4, BRAF, BRWD3, C2, CA2, CAD, CASP3, CD4, CD5, CDKN1A,
CDKN2A, CEBPA, CETP, CGA, CHD7, CNP, COL2A1, CPTP, CREBBP, CRH, CRP, CTLA4, CTRL, CYP11B1, CYP17A1, CYP19A1, CYP21A2, CYP27B1, EED, ELK1, ERBB2, F8, FAS, FBP1, FETUB,
FGF8, FGFR1, FH, FMR1, FSHR, GAL, GH1, GHR, GHRH, GHRHR, GHSR, GLI2, GLI3, GLP1R, GNRH1, GNRHR, GPR161, GPT, HBA1, HCCS, HCRT, HDC, HES1, HESX1, HGH1,
HLA-B, HMGB2, IDE, IFT172, IGF1, IGF1R, IGF2, IGFALS, IGFBP1, IGFBP3, IGHD, IGSF1, IHH, INS, INSL3, ISL1, ITM2A, JAK2, KISS1R, LCAT, LDB1, LHCGR, LHX3, LHX4, LIM2,
LMAN1, LOX, MAF, MAPDA, MAPT, MARS1, MBP, MCFD2, MECP2, MED1, MTOR, NCOA1, NF1, NOTCH2, NPR2, NPS, NPY, NR0B1, NRGN, OTX2, PAH, PAX7, PCNA, PDCD1, PHEX,
PIP, PITX1, PITX2, PITX3, PLTP, POMC, POU1F1, POU3F4, PREP, PRL, PRLR, PROK2, PROKR2, PROP1, PSD, PTGS1, PTH, PURA, PUS1, RACK1, RARA, REN, RIDA, RIOX2, RNPC3,
RUNX1, SATB1, SECISBP2, SERPINA5, SERPINE1, SF1, SHBG, SHH, SHOX, SIX3, SIX6, SLC16A2, SMPD1, SMPD3, SMS, SOX2, SOX3, SP1, SRC, SREBF1, SRI, STAT3, STAT5B, STH, STS,
TAC3, TACR3, TBX19, TBX22, TCF3, TES, TG, TLE1, TLE5, TNF, TNFSF11, TOR2A, TPO, TRH, TRHR, TRPS1, TSHB, TTR, TYR, UCP1, VIP, VWF, WDR11, WNT4, ZIC2
